Disease: cocaine abuse
Species: Xenopus laevis
Database: Alliance of Genome Resources disease annotations
Description: A substance abuse that involves the recurring use of cocaine despite negative consequences.
Identifier: DOID:809
Synonyms: cocaine use disorder
Parent terms: is a substance abuse; is a Cocaine-Related Disorders
Evidence codes: IEA electronic annotation

Associated genes (18):
- cartpt.L (CART prepropeptide L homeolog): marker via orthology, IEA based on CARTPT (Hsa)
- ccl5.L (chemokine (C-C motif) ligand 5 L homeolog): marker via orthology, IEA based on CCL5 (Hsa)
- ccl5.S (chemokine (C-C motif) ligand 5 S homeolog): marker via orthology, IEA based on CCL5 (Hsa)
- cd40lg.L (CD40 ligand (TNF superfamily, member 5, hyper-IgM syndrome) L homeolog): marker via orthology, IEA based on CD40LG (Hsa)
- cd40lg.S (CD40 ligand (TNF superfamily, member 5, hyper-IgM syndrome) S homeolog): marker via orthology, IEA based on CD40LG (Hsa)
- chrna5.L (cholinergic receptor nicotinic alpha 5 subunit L homeolog): implicated via orthology, IEA based on CHRNA5 (Hsa)
- chrna5.S (cholinergic receptor nicotinic alpha 5 subunit S homeolog): implicated via orthology, IEA based on CHRNA5 (Hsa)
- chrna6.L (cholinergic receptor, nicotinic alpha 6 L homeolog): implicated via orthology, IEA based on CHRNA6 (Hsa)
- chrnb4.L (cholinergic receptor, nicotinic beta 4 L homeolog): implicated via orthology, IEA based on CHRNB4 (Hsa)
- chrnb4.S (cholinergic receptor, nicotinic beta 4 S homeolog): implicated via orthology, IEA based on CHRNB4 (Hsa)
- crhbp.L (corticotropin releasing hormone binding protein L homeolog): implicated via orthology, IEA based on CRHBP (Hsa)
- crhbp.S (corticotropin releasing hormone binding protein S homeolog): implicated via orthology, IEA based on CRHBP (Hsa)
- nr3c1.L (nuclear receptor subfamily 3 group C member 1 L homeolog): marker via orthology, IEA based on NR3C1 (Hsa)
- nr3c1.S (nuclear receptor subfamily 3 group C member 1 S homeolog): marker via orthology, IEA based on NR3C1 (Hsa)
- prl.2.L (prolactin, gene 2 L homeolog): marker via orthology, IEA based on PRL (Hsa)
- prl.2.S (prolactin, gene 2 S homeolog): marker via orthology, IEA based on PRL (Hsa)
- prl.L (prolactin, gene 1 L homeolog): marker via orthology, IEA based on PRL (Hsa)
- prl.S (prolactin, gene 1 S homeolog): marker via orthology, IEA based on PRL (Hsa)
